Organism: Candida tropicalis MYA-3404
Source: Gene Ontology annotations
Aspect: molecular function
Evidence codes: IEA electronic annotation

Genes annotated directly (1):
- PGK1: enables, IEA

GO term: phosphoglycerate kinase activity
Catalysis of the reaction: 3-phospho-D-glycerate + ATP = 3-phospho-D-glyceroyl phosphate + ADP + H+.
Identifier: GO:0004618
Parent terms: is a kinase activity; is a phosphotransferase activity, carboxyl group as acceptor
